Organism: Rattus norvegicus
Source: Gene Ontology annotations
Aspect: biological process
Further genes annotated only to more specific terms: 1184
Evidence codes: IDA direct assay; IEA electronic annotation; IMP mutant phenotype; ISO sequence orthology; ISS sequence or structural similarity

Genes annotated directly (9):
- Plcg2 (phospholipase C, gamma 2): involved in, IMP (has input Myc; occurs in hepatocyte; part of positive regulation of cell cycle G1/S phase transition) PMID:31549850; IMP (has input Fos; occurs in hepatocyte; part of positive regulation of cell cycle G1/S phase transition) PMID:31549850; IMP (has input Jun; occurs in hepatocyte; part of positive regulation of cell cycle G1/S phase transition) PMID:31549850; IEA
- Slc9a1 (solute carrier family 9 member A1): involved in, IMP PMID:14600156
- Pla2g6 (phospholipase A2 group VI): involved in, IMP PMID:22057271
- Lrrk1 (leucine-rich repeat kinase 1): acts upstream of or within, ISO
- Nlgn1 (neuroligin 1): involved in, IDA PMID:17582332
- Src (SRC proto-oncogene, non-receptor tyrosine kinase): involved in, IMP PMID:19713443
- Trem2 (triggering receptor expressed on myeloid cells 2): acts upstream of or within, ISO | involved in, IEA; ISO
- Fgf1 (fibroblast growth factor 1): involved in, ISS; ISO
- Slc8a2 (solute carrier family 8 member A2): acts upstream of or within, ISO

Genes annotated directly: involved in, ISO (14):
- Tek (TEK receptor tyrosine kinase)
- Tnfsf11 (TNF superfamily member 11)
- Vwf (von Willebrand factor)
- Pecam1 (platelet and endothelial cell adhesion molecule 1)
- Ube2v1l1 (ubiquitin conjugating enzyme E2 V1 like 1)
- Arhgap6 (Rho GTPase activating protein 6)
- Plpp3 (phospholipid phosphatase 3)
- Ube2n (ubiquitin-conjugating enzyme E2N)
- Clec4a (C-type lectin domain family 4, member A)
- Ptpn11 (protein tyrosine phosphatase, non-receptor type 11)
- Ube2v1 (ubiquitin conjugating enzyme E2 V1)
- Pten (phosphatase and tensin homolog)
- Acvr1 (activin A receptor type 1)
- Tlr2 (toll-like receptor 2)

Genes annotated directly: involved in, IEA (18):
Crk Ptk2b Sh2d1b Tlr7 P2rx4 Mid1 Pdgfb Casr Sema4d Jak2 Ptprj Arrb1 Grm5 Tlr9 Tab1 Arrb2 Lamtor3 Pdgfrb

Genes annotated directly: involved in, IEA; ISO (6):
Efna1, Cdh5, Bmp6, Epha4, Itgav, Avpr2

GO term: positive regulation of intracellular signal transduction
Any process that activates or increases the frequency, rate or extent of intracellular signal transduction.
Identifier: GO:1902533
Synonyms: positive regulation of intracellular signaling chain; up regulation of intracellular signal transduction; up regulation of intracellular signaling chain; up-regulation of intracellular signal transduction; up-regulation of intracellular signaling chain; upregulation of intracellular signal transduction
Parent terms: is a positive regulation of signal transduction; is a regulation of intracellular signal transduction
Regulates: positively regulates intracellular signal transduction
Child terms with annotated genes: positive regulation of thyroid hormone receptor signaling pathway (3); positive regulation of TOR signaling (85); positive regulation of intracellular steroid hormone receptor signaling pathway (26); positive regulation of toll-like receptor 3 signaling pathway (6); positive regulation of toll-like receptor 7 signaling pathway (6); positive regulation of toll-like receptor 8 signaling pathway (3); positive regulation of toll-like receptor 9 signaling pathway (14); positive regulation of toll-like receptor 13 signaling pathway (1); positive regulation of hippo signaling (14); positive regulation of peroxisome proliferator activated receptor signaling pathway (13); positive regulation of canonical NF-kappaB signal transduction (193); positive regulation of MAPK cascade (511); positive regulation of retinoic acid receptor signaling pathway (5); positive regulation of calcium-mediated signaling (64); positive regulation of small GTPase mediated signal transduction (85); positive regulation of phosphatidylinositol 3-kinase/protein kinase B signal transduction (224); positive regulation of SMAD protein signal transduction (42); positive regulation of stress-activated protein kinase signaling cascade (28); positive regulation of nucleotide-binding domain, leucine rich repeat containing receptor signaling pathway (8); positive regulation of vitamin D receptor signaling pathway (5); positive regulation of protein kinase C signaling (3); positive regulation of inflammasome-mediated signaling pathway (39); positive regulation of cGAS/STING signaling pathway (16); positive regulation of nitric oxide-cGMP mediated signal transduction (6); positive regulation of cAMP/PKA signal transduction (32); positive regulation of phospholipase C/protein kinase C signal transduction (7); positive regulation of endoplasmic reticulum unfolded protein response (8); positive regulation of MDA-5 signaling pathway (7); positive regulation of RIG-I signaling pathway (16); positive regulation of non-canonical NF-kappaB signal transduction (65); positive regulation of signal transduction by p53 class mediator (46); positive regulation of cell cycle checkpoint (11); positive regulation of hypoxia-inducible factor-1alpha signaling pathway (1); positive regulation of SREBP signaling pathway (4); positive regulation of intrinsic apoptotic signaling pathway (77)
